PMC10043000-41598 2023 30904 MOESM1 ESM.docx-1-Down-regulated DEGs 4
Homo sapiens, Enrichr library Rummagene signatures

Study: PMC10043000
Set type: gene sets mined from supplementary tables of open-access papers
Resource: https://rummagene.com/

Labelled down (50):
- BEX4 (brain expressed X-linked 4)
- LAGE3 (L antigen family member 3)
- SLC25A4 (solute carrier family 25 member 4)
- CHMP5 (charged multivesicular body protein 5)
- PSMG2 (proteasome assembly chaperone 2)
- RAP2C (RAP2C, member of RAS oncogene family)
- SNRPC (small nuclear ribonucleoprotein polypeptide C)
- INSIG2 (insulin induced gene 2)
- MAPK10 (mitogen-activated protein kinase 10)
- CCT7 (chaperonin containing TCP1 subunit 7)
- QSOX1 (quiescin sulfhydryl oxidase 1)
- DDX46 (DEAD-box helicase 46)
- RPL19 (ribosomal protein L19)
- FHL2 (four and a half LIM domains 2)
- SEPHS1 (selenophosphate synthetase 1)
- ACTR10 (actin related protein 10)
- CORO2B (coronin 2B)
- SIAH2 (siah E3 ubiquitin protein ligase 2)
- BSN (bassoon presynaptic cytomatrix protein)
- KBTBD11 (kelch repeat and BTB domain containing 11)
- STYK1 (STY kinase 1)
- ASCC3 (activating signal cointegrator 1 complex subunit 3)
- DNASE1L2 (deoxyribonuclease 1 like 2)
- MAP3K12 (mitogen-activated protein kinase kinase kinase 12)
- ATP5IF1 (ATP synthase inhibitory factor subunit 1)
- NDRG4 (NDRG family member 4)
- CDK7 (cyclin dependent kinase 7)
- PKM (pyruvate kinase M1/2)
- MMADHC (metabolism of cobalamin associated D)
- LMO4 (LIM domain only 4)
- RNF111 (ring finger protein 111)
- PUM1 (pumilio RNA binding family member 1)
- IMMT (inner membrane mitochondrial protein)
- SNX3 (sorting nexin 3)
- DZIP3 (DAZ interacting zinc finger protein 3)
- INA (internexin neuronal intermediate filament protein alpha)
- CARTPT (CART prepropeptide)
- TUBB4B (tubulin beta 4B class IVb)
- MRPL46 (mitochondrial ribosomal protein L46)
- FSD1 (fibronectin type III and SPRY domain containing 1)
- SPOCK3 (SPARC (osteonectin), cwcv and kazal like domains proteoglycan 3)
- MEF2C (myocyte enhancer factor 2C)
- EPM2AIP1 (EPM2A interacting protein 1)
- MOB4 (MOB family member 4, phocein)
- ACTL6B (actin like 6B)
- MPP1 (MAGUK p55 scaffold protein 1)
- RTN1 (reticulon 1)
- CRHBP (corticotropin releasing hormone binding protein)
- P4HTM (prolyl 4-hydroxylase, transmembrane)
- GABBR2 (gamma-aminobutyric acid type B receptor subunit 2)
